Organism: Homo sapiens
Source: Enrichr library Orphanet Augmented 2021
Set type: genes associated with a disease
Resource: http://www.orphadata.org/

Genes (101):
ACBD3, ACER3, ACTR3, ADAM10, ADAM9, ANXA5, AP3B1, ARF4, ARFIP1, ARL8B, ARPC5, ASPH, ATL3, ATP2C1, ATP6AP2, BCAP29, BLZF1, BZW1, CAPZA1, CAPZA2, CD164, CD46, CD59, CDC50A, CLIC4,
COPB2, CPD, DRAM1, EOGT, ERGIC2, ERLEC1, EXOC1, FAM114A1, FNDC3B, GINM1, GTF2H1, HEATR5A, HERC4, IQGAP1, ITGB1, ITPRIPL2, LAMP2, LEPROT, LIMS1, MAGT1, MFSD1, NEK7, NPTN, PDCD6IP, RAB10,
RAB1A, RAB5A, RAP1B, REEP3, SEC22B, SEC24D, SEPTIN2, SERINC3, SGMS1, SGMS2, SLC30A5, SLC30A7, SLC33A1, SLC35F5, SLC71A2, SLC9D1, SNX14, SPCS3, SPPL2A, SPTLC1, SRD5A3, SS18, SSR1, SSR3, STAM2,
SUMF1, SYPL1, TBC1D23, TM9SF2, TM9SF3, TMED2, TMED3, TMED7, TMEM165, TMEM87A, TMEM87B, TMOD3, TMX1, TPM4, TRAM1, TVP23B, TWF1, TWSG1, UBA6, UEVLD, UGCG, VAMP3, VMP1, YIPF5, ZDHHC20,
ZMPSTE24

Set: TMEM165-CDG ORPHA:314667
